Gene list: hydrogen ion transmembrane transporter activity (GO:0015078)
Species: Danio rerio
Database: FishEnrichr library GO Molecular Function 2018
Set type: genes annotated to a Gene Ontology molecular function

Genes (39):
atp2a2a, atp2a1l, atp6v1c1a, atp6v0d1, atp5pb, atp6v0a1a, atp2a2b, clcn5b, tcirg1a, uqcrb, atp6v1e1b, atp6v0a2a, atp6v1c2, atp5mc3a, uqcrh, si:ch73-173p19, atp5mg, atp5mc1, si:dkey-28b4, uqcrfs1, atp6v1c1b, atp2c1, clcn3, clcn4, atp2a1,
atp5pd, atp6v1ab, atp6v0ca, atp6v0a2b, atp6v1aa, atp5f1d, uqcrq, atp6v0cb, clcn5a, tcirg1b, atp5mc3b, atp2a3, atp6v0b, atp6v0a1b
